Disorganized Photoreceptor Outer Segment MP:0008586
Mus musculus, Enrichr library MGI Mammalian Phenotype Level 4 2024

Set type: genes associated with a phenotype
Resource: http://www.informatics.jax.org/

Genes (35):
- Agpat3 (1-acylglycerol-3-phosphate O-acyltransferase 3)
- Arl2bp (ADP-ribosylation factor-like 2 binding protein)
- Atp8a2 (ATPase, aminophospholipid transporter-like, class I, type 8A, member 2)
- Bbs1 (Bardet-Biedl syndrome 1)
- Bbs2 (Bardet-Biedl syndrome 2)
- Bsg (basigin)
- Cep78 (centrosomal protein 78)
- Cerkl (ceramide kinase-like)
- Cfh (complement component factor h)
- Clcn2 (chloride channel, voltage-sensitive 2)
- Clcn3 (chloride channel, voltage-sensitive 3)
- Cngb3 (cyclic nucleotide gated channel beta 3)
- Rho (rhodopsin)
- Fam161a (family with sequence similarity 161, member A)
- Lca5 (Leber congenital amaurosis 5 (human))
- Lztfl1 (leucine zipper transcription factor-like 1)
- Mertk (MER proto-oncogene tyrosine kinase)
- Mfrp (membrane frizzled-related protein)
- Mfsd2a (MFSD2 lysolipid transporter A, lysophospholipid)
- Opn1sw (opsin 1 (cone pigments), short-wave-sensitive (color blindness, tritan))
- Pcare (photoreceptor cilium actin regulator)
- Pde6g (phosphodiesterase 6G, cGMP-specific, rod, gamma)
- Pfdn5 (prefoldin 5)
- Prom1 (prominin 1)
- Prph2 (peripherin 2)
- Ptpn6 (protein tyrosine phosphatase, non-receptor type 6)
- Rom1 (rod outer segment membrane protein 1)
- Rorb (RAR-related orphan receptor beta)
- Rp1 (retinitis pigmentosa 1 (human))
- Rpe65 (retinal pigment epithelium 65)
- Rpgrip1 (retinitis pigmentosa GTPase regulator interacting protein 1)
- Rs1 (retinoschisis (X-linked, juvenile) 1 (human))
- Cd36 (CD36 molecule)
- Rp2 (retinitis pigmentosa 2 homolog)
- Tubgcp4 (tubulin, gamma complex component 4)
